# androgen binding

Organism: Xenopus laevis
Source: Gene Ontology annotations
Aspect: molecular function
Evidence codes: ISS sequence or structural similarity

Binding to an androgen, a male sex hormone.

Genes annotated directly (2):
- slc39a9.L (solute carrier family 39 member 9 L homeolog): enables, ISS
- slc39a9.S (solute carrier family 39 member 9 S homeolog): enables, ISS

Identifier: GO:0005497
Parent terms: is a hormone binding
